Organism: Homo sapiens
Source: miEAA, TransmiR Transcription factors precursor

microRNAs (19):
hsa-mir-15a, hsa-mir-6809, hsa-mir-183, hsa-mir-19b-1, hsa-mir-96, hsa-mir-15b, hsa-mir-92a-1, hsa-mir-22, hsa-mir-195, hsa-mir-146b, hsa-mir-20a, hsa-mir-4448, hsa-mir-6816, hsa-mir-182, hsa-mir-19a, hsa-mir-17, hsa-mir-18a, hsa-mir-155, hsa-mir-3680-1

microRNA set: STAT5
